# combined oxidative phosphorylation deficiency 53

Organism: Drosophila melanogaster
Source: Alliance of Genome Resources disease annotations
Evidence codes: IEA electronic annotation

A combined oxidative phosphorylation deficiency characterized by congenital-to-infantile onset, hypomyelination, microcephaly, liver dysfunction, and recurrent autoinflammation that has material basis in homozygous mutation in the C2ORF69 gene on chromosome 2q33.

Associated genes (1):
- CG31122 (uncharacterized protein): implicated via orthology, IEA based on C2orf69 (Hsa)

Identifier: DOID:0070426
Synonyms: COXPD53; Elbracht-Isikay syndrome; global developmental delay, progressive microcephaly, structural brain abnormalities, and autoinflammation
Parent terms: is a autosomal recessive disease; is a combined oxidative phosphorylation deficiency
